GO term: glycosylphosphatidylinositol-mannosyltransferase I complex
Species: Saccharomyces cerevisiae S288C
Database: Gene Ontology annotations
Description: A protein complex that is involved in the transfer of the four mannoses in the GPI-anchor precursor. In yeast S. cerevisiae this complex consists of Pbn1p and Gpi14p and in rat this complex consists of PIG-X and PIG-M.
Identifier: GO:1990529
Parent terms: is a mannosyltransferase complex; is a endoplasmic reticulum protein-containing complex
Aspect: cellular component
Evidence codes: IBA biological aspect of ancestor; IPI physical interaction; NAS non-traceable author statement

Genes annotated directly (2):
- GPI14 (glycosylphosphatidylinositol-alpha 1,4 mannosyltransferase I): part of, IPI with PBN1 PMID:15635094; NAS PMID:15635094; IBA
- PBN1 (Pbn1p): part of, IPI with GPI14 PMID:15635094; NAS PMID:15635094; IBA
